TG(18:0/18:4(6Z,9Z,12Z,15Z)/20:4(5Z,8Z,11Z,14Z))
Homo sapiens, Harmonizome dataset HMDB Metabolites of Enzymes

Link: http://www.hmdb.ca/metabolites/HMDB45332
Set type: metabolite
Association: protein-metabolite associations by manual literature curation
Measurement: association by literature curation

Genes (34):
- APOA1 (apolipoprotein A1)
- APOA4 (apolipoprotein A4)
- APOA5 (apolipoprotein A5)
- APOB (apolipoprotein B)
- APOC3 (apolipoprotein C3)
- APOE (apolipoprotein E)
- CD36 (CD36 molecule (CD36 blood group))
- CEL (carboxyl ester lipase)
- CES1 (carboxylesterase 1)
- CETP (cholesteryl ester transfer protein)
- CPT1A (carnitine palmitoyltransferase 1A)
- CPT1B (carnitine palmitoyltransferase 1B)
- CPT2 (carnitine palmitoyltransferase 2)
- DGAT1 (diacylglycerol O-acyltransferase 1)
- DGAT2 (diacylglycerol O-acyltransferase 2)
- LIPA (lipase A, lysosomal acid type)
- LIPC (lipase C, hepatic type)
- LIPE (lipase E, hormone sensitive type)
- LIPF (lipase F, gastric type)
- LIPG (lipase G, endothelial type)
- LPL (lipoprotein lipase)
- MGLL (monoglyceride lipase)
- MOGAT1 (monoacylglycerol O-acyltransferase 1)
- MOGAT2 (monoacylglycerol O-acyltransferase 2)
- MOGAT3 (monoacylglycerol O-acyltransferase 3)
- MTTP (microsomal triglyceride transfer protein)
- P4HB (prolyl 4-hydroxylase subunit beta)
- PLB1 (phospholipase B1)
- PNLIP (pancreatic lipase)
- PNLIPRP1 (pancreatic lipase related protein 1)
- PNLIPRP2 (pancreatic lipase related protein 2 (gene/pseudogene))
- PNPLA3 (patatin like domain 3, 1-acylglycerol-3-phosphate O-acyltransferase)
- PNPLA4 (patatin like domain 4, phospholipase and triacylglycerol lipase)
- SLC27A1 (solute carrier family 27 member 1)
